Compound: Kinome_3050
Species: Homo sapiens
Database: DSigDB
Evidence: kinase inhibitor profiling, Roche panel

Targets (1):
- LCK (LCK proto-oncogene, Src family tyrosine kinase): Ki 7.94328 nM
